Organism: Homo sapiens
Source: Harmonizome dataset ENCODE Transcription Factor Targets
Set type: transcription factor
Association: target gene-transcription factor associations by binding of transcription factor near transcription start site of gene
Measurement: transcription factor DNA-binding by ChIP-seq

Genes (954):
AARS1, ABCB4, ABCD2, ABHD13, ACAD9, ACADM, ACKR3, ACSF3, ACSL1, ACTG1, ACY3, ADAM17, ADAM8, ADAT2, ADGRD1, ADGRG5, ADGRL1, ADNP, AFF3, AFTPH, AGBL5, AGPAT5, AICDA, AKAP13, AKR1B1,
AKR1B15, ALCAM, ALG10, ALG10B, ALKBH2, ANAPC13, ANKRD11, ANKRD13D, ANKRD30BL, ANKRD33B, ANKRD40, ANKRD6, ANP32B, AP4B1, APMAP, APOLD1, APOO, ARAP2, ARFRP1, ARHGAP10, ARHGAP17, ARHGAP21, ARHGAP31, ARHGAP42, ARHGEF12,
ARHGEF2, ARID1A, ARID2, ARID3B, ARID5B, ARK2N, ARL5B, ARL6IP5, ARL8B, ARPC5L, ASB2, ASXL1, ATAD2B, ATF3, ATF7IP, ATG101, ATL2, ATP1A1, ATP2C1, ATP5PF, ATP6V0A1, ATR, AURKAIP1, B3GLCT, B4GALT6,
B4GALT7, BANF2, BARD1, BCAS4, BEND6, BHLHE40, BIRC3, BLK, BLNK, BMS1, BMS1P4, BPNT1, BPTF, BTRC, C11orf24, C11orf68, C12orf57, C17orf75, C1orf185, C21orf91, C5orf15, CABLES2, CALM1, CALM2, CAMK2D,
CAMTA1, CASK, CASP6, CCDC141, CCDC28A, CCDC57, CCDC59, CCDC88A, CCDC97, CCL15, CCL3, CCL5, CCNB1IP1, CCNI, CCNL1, CCR6, CCR7, CCT4, CD164, CD200R1, CD274, CD40, CD5L, CD70, CD74,
CDC123, CDH17, CDK14, CDK17, CDKN2AIP, CENPU, CEP57, CEP63, CFAP20, CFLAR, CIAO3, CIITA, CINP, CIPC, CITED2, CKAP2, CLDN12, CLDND1, CLEC17A, CLEC2D, CLEC7A, CLTC, CNBP, CNPY3, COG4,
COMMD10, COMMD3, COMMD3-BMI1, COPS8, COX20, CPAP, CPNE3, CPPED1, CPSF1, CREM, CSDE1, CSK, CTNNB1, CTSA, CTSC, CTSZ, CTTNBP2NL, CUEDC1, CXCR3, CXorf58, CXXC4, CYP1B1, CYP20A1, DACT3, DAZAP1,
DAZL, DCAF10, DCLRE1B, DCLRE1C, DDN, DDX18, DENND4A, DENND4B, DENND5B, DEPP1, DGAT2L6, DGKD, DGKH, DIAPH1, DLEU2, DMAP1, DMTF1, DNAJB12, DNAJB2, DNAJB4, DOCK10, DOT1L, DPY19L4, DRAP1, DRC8,
DTWD1, DUS1L, DUSP10, DUSP16, DUSP2, DUSP22, DUSP28, DUSP8, DXO, DYRK1A, EEF1A1, EEFSEC, EEIG2, EGOT, EIF2D, EIF4E, EIF5B, ELK3, ELK4, ELL3, ELMO2, EMC7, EOGT, EPB41L2, EPB41L4A-AS1,
EPHB2, EPS15, ERCC1, ERCC6L2, ERCC6L2-AS1, ERLIN1, ERRFI1, ESYT2, ETV6, EXD3, EZH2, FAM184A, FAM216A, FAM227B, FAM234A, FAM3C, FAM76B, FAM81A, FCER2, FCHSD2, FCRLA, FLI1, FMC1, FMO4, FNDC3A,
FOSB, FRG1, FSD2, FUOM, GABPA, GADD45B, GBA1, GBE1, GCSAM, GEMIN7, GFI1, GFM2, GGNBP2, GIN1, GJA3, GLG1, GLT8D1, GMEB2, GNPTG, GORASP2, GPN3, GPR132, GPR18, GPR55, GPR82,
GPX4, GRINA, GRK4, GSK3B, GSTA4, GSTCD, GTF2A1, GTF3C3, H1-2, H1-3, H1-4, H1-5, H2AC11, H2AC12, H2AC16, H2AC17, H2AC4, H2AC6, H2AC8, H2BC11, H2BC12, H2BC17, H2BC3, H2BC4, H2BC5,
H2BC8, H3C1, H3C12, H3C2, H3C3, H4C1, H4C3, H4C4, H4C5, H4C6, H4C8, HCST, HDAC5, HECTD1, HELQ, HERC6, HERPUD1, HEXD, HIC1, HILPDA, HIRA, HIVEP1, HMGA1, HMGCL, HNRNPD,
HNRNPUL2, HNRNPUL2-BSCL2, HSDL2, HSH2D, HSP90AB1, HSP90B1, HSPB1, HSPD1, HSPE1, HSPE1-MOB4, ICAM1, ICAM2, IDH2, IER2, IER3, IFIT1, IFT46, IGFLR1, IGHMBP2, IKZF3, IL12A, IL21R, IL23R, IL2RB, IL3RA,
IL40, IL6ST, INO80B, INO80B-WBP1, INO80C, INPPL1, INTS12, INTS14, INTS6, IPCEF1, IPO4, IQGAP2, IQSEC1, IRF2, IRF4, ISY1, ISY1-RAB43, ITGAL, ITGB1, ITGB2, ITGB7, ITPK1-AS1, ITPR1, JAM2, JCHAIN,
JMJD1C, JPX, JRK, JUN, KAT6A, KAT7, KBTBD8, KCNQ5, KCTD5, KDM1A, KIAA0232, KIAA0753, KIF13A, KIF2A, KIF9, KLF11, KLF13, KLF2, KLF6, KLF7, KLHDC2, KLHL18, KLHL24, KLHL6, KLKP1,
KLLN, KMO, KMT2E, KMT5B, KRAS, KRTAP21-3, LAMP1, LAMP3, LAT2, LIG4, LILRB4, LINC00265, LINC00273, LINC00339, LINC01465, LINC02909, LMAN2L, LMNB1, LMO2, LNPEP, LOC100131655, LOC100270746, LOC100288846, LOC100289361, LOC100499194,
LOC100499489, LOC100507346, LOC100507462, LOC100630918, LOC283710, LOC284648, LOC285626, LOC286190, LOC286367, LOC344967, LOC400958, LOC63930, LOC643770, LOC644656, LOC645513, LOC652276, LOC728175, LPCAT4, LRR1, LRRC14B, LRRC37A3, LRRC43, LRRK2, LRRN3, LSM14B,
LSP1, LTBP2, LUC7L2, LUZP6, LY86, LY9, LYN, MAK, MALAT1, MAN2C1, MAP1LC3B2, MAP3K20, MAP3K5, MAPK1IP1L, MARCHF7, MARCKS, MAST3, MAT2A, MATR3, MAZ, MCOLN2, MCUR1, MDH2, MDM2, MED23,
MEF2A, MEGF9, MEIG1, METTL21A, METTL25, MGME1, MIA2, MICAL1, MIR1204, MIR128-1, MIR1286, MIR142, MIR1538, MIR155, MIR155HG, MIR186, MIR3143, MIR3190, MIR3191, MIR339, MIR3613, MIR3648-1, MIR3652, MIR365A, MIR3687-1,
MIR3945, MIR4285, MIR4434, MIR4437, MIR4462, MIR4493, MIR4513, MIR4521, MIR4526, MIR4659A, MIR4659B, MIR548C, MIR548Z, MIR620, MIR663A, MIR663B, MIR766, MIRLET7I, MKKS, MKRN2, MLEC, MMAA, MND1, MRPL20, MRPL21,
MRPL40, MRPL44, MRPS18C, MRPS31, MS4A1, MS4A7, MT1E, MTDH, MTERF4, MTF2, MTMR10, MTPN, MYB, MYBL1, MYH11, MYH15, MYLK3, MYO1G, MYOF, N4BP2, NAB1, NAB2, NABP1, NACA, NADK,
NAMPT, NAP1L1, NAPSA, NBN, NCALD, NCF4, NCOA2, NCOA3, NDUFS7, NEAT1, NEK8, NEMP1, NEURL2, NFAT5, NFE2L2, NFKB1, NFKB2, NFKBIA, NFKBIZ, NFX1, NIBAN1, NIBAN3, NIPA2, NKTR, NME1,
NME1-NME2, NOAZFP, NOD2, NOL9, NOP10, NOP14, NOXA1, NPAS4, NR1D2, NR2C1, NR3C1, NR4A2, NR4A3, NRROS, NSA2, NSFL1C, NSL1, NSMCE3, NUB1, NUDT5, NUP205, NUP88, ODC1, OFD1, OGFOD3,
OR6K3, ORMDL3, OXR1, OXTR, P2RY8, PABPC4, PAM, PARP1, PARP2, PAXIP1, PCBD2, PCM1, PCNP, PDCD1, PDCL3, PDE4A, PDE8A, PER1, PEX3, PGAM5, PGBD4, PHF24, PHPT1, PHTF2, PIAS1,
PIGG, PIK3CD-AS1, PLCL2, PLD4, PLEKHA1, PLEKHM2, PLGRKT, PNRC1, POFUT3, POLD4, POLDIP3, POLE, POLG, POLG2, POLI, POLR3E, POMP, PPFIBP2, PPP1R15A, PPP1R9B, PPP2R5A, PPP6R1, PRELID3A, PRKAB1, PRKAB2,
PRRT2, PRSS27, PSCA, PSIP1, PSMA6, PSMB1, PSMC3IP, PSMD11, PTEN, PTP4A1, PTPRC, PVT1, PXMP2, PYGO2, RAB18, RAB3A, RAD23B, RAD51AP2, RAD52, RALY, RANBP1, RAP2B, RAPGEF6, RASA1, RB1,
RBPJ, RCC1, RCOR1, REL, RFFL, RFTN1, RGS1, RHEB, RHEX, RHOA, RHOB, RHPN2, RILP, RNF135, RNF146, RNF19A, RNU11, RNU12, RNU4ATAC, RO60, RPAIN, RPL11, RPL13, RPL38, RPL8,
RPPH1, RPS12, RPS15, RPS20, RPS24, RPS3A, RPS6, RPS7, RRS1, RTF2, RUNX1, RUNX3, S100A7A, S100PBP, SCAND1, SCARNA2, SCIMP, SCRIB, SDE2, SEC22C, SECISBP2, SELENOH, SELPLG, SEPT5-GP1BB, SERF2,
SETBP1, SF3B3, SFI1, SGCA, SH3GL1, SIK2, SIRT1, SKAP2, SKIL, SLC12A2, SLC16A10, SLC17A5, SLC25A23, SLC25A37, SLC25A4, SLC25A53, SLC2A13, SLC2A5, SLC30A6, SLC39A13, SLC39A14, SLC39A3, SLC39A8, SLC41A1, SLC44A1,
SLC9A1, SLX4IP, SMARCD2, SMG5, SMG9, SMIM14, SMPD1, SNHG3, SNHG32, SNHG4, SNORA13, SNORA80B, SNORD101, SNORD12B, SNORD12C, SNORD48, SNORD52, SNORD54, SNORD68, SNRPA1, SNX18, SNX5, SOCS1, SP2, SPAG5,
SPAG5-AS1, SPAG6, SPATA2, SPATA4, SPCS1, SPHK1, SPIB, SPRY2, SRD5A3, SRGN, SRSF7, SSBP1, SSBP2, ST6GALNAC4, ST8SIA4, STAB2, STAT1, STAT4, STEEP1, STKLD1, STRN, STX10, STX18, STX4, STX6,
STYXL1, SUB1, SUGT1, SUPT16H, SUPT4H1, SURF4, SYNCRIP, SYT11, SYT12, SYT7, SYTL3, TARS2, TAS1R1, TASL, TATDN3, TBC1D25, TBC1D4, TBL1X, TBL1XR1, TBP, TCEA1, TCTA, TCTN3, TECPR2, TFAM,
THEM4, THSD1P1, TICAM2, TIPARP, TIPARP-AS1, TLCD1, TLDC2, TLE4, TLR5, TM7SF3, TMED1, TMEM117, TMEM131, TMEM18, TMEM230, TMEM242, TMEM243, TMEM277P, TMEM41A, TMEM60, TMEM79, TMSB4X, TMT1A, TNFAIP3, TNFRSF13C,
TNFRSF17, TNFSF14, TNPO1, TOB1, TOB2, TOMM40L, TOR1AIP1, TOR3A, TPD52L2, TRAF1, TRAF4, TRAM1, TRAPPC2, TRDMT1, TREM1, TRIM13, TRIM33, TRIM38, TRIM8, TRIP4, TRMT2A, TSPOAP1, TSR3, TTC41P, TTC8,
TTC9C, TTF2, TTI2, TUT7, TXLNB, TXNDC17, TXNDC9, TXNIP, U2SURP, UBALD2, UBC, UBE2E2, UBQLN1, UCHL5, UHRF2, UPF2, UQCC6, USP11, USP3, USPL1, VIM, VIPR1, VIRMA, VPS36, VPS9D1,
VTRNA1-1, VTRNA1-2, WDR44, WDR74, WHAMM, WNK1, XIRP1, XPO6, XRN1, XTBD1, YARS1, YJEFN3, YTHDF2, YWHAH, YWHAH-AS1, ZBED5, ZBP1, ZBTB17, ZC3H3, ZC3H4, ZC3H6, ZCCHC3, ZCCHC4, ZCCHC8, ZER1,
ZFAND5, ZFAS1, ZFAT, ZFP36L1, ZFP69B, ZGPAT, ZMIZ1, ZMPSTE24, ZNF143, ZNF236, ZNF24, ZNF267, ZNF276, ZNF296, ZNF335, ZNF341, ZNF382, ZNF397, ZNF503-AS1, ZNF529, ZNF622, ZNF721, ZNF770, ZNF8, ZNF85,
ZNFX1, ZNRF1, ZPBP2, ZSWIM6

Gene list: MEF2C
myocyte enhancer factor 2C. This locus encodes a member of the MADS box transcription enhancer factor 2 (MEF2) family of proteins, which play a role in myogenesis. The encoded protein, MEF2 polypeptide C, has both trans-activating and DNA binding activities. This protein may play a role in maintaining the differentiated state of muscle cells. Mutations and deletions at this locus have been associated with severe mental retardation, stereotypic movements, epilepsy, and cerebral malformation. Alternatively spliced transcript variants have been described. [provided by RefSeq, Jul 2010] (NCBI Entrez Gene Database, 4208)
Link: http://www.ncbi.nlm.nih.gov/gene/4208
